Organism: Saccharomyces cerevisiae
Source: YeastEnrichr library GO Biological Process 2018
Set type: genes annotated to a Gene Ontology biological process

Genes (32):
UTP6, UTP10, FCF2, UTP14, UTP20, SAS10, UTP18, DIP2, BUD21, UTP11, NOP19, UTP13, UTP7, RCL1, MRD1, PWP2, NOP9, BMS1, TOM1, ROK1, MPP10, ESF2, LOC1, RRP5, NOP14,
FCF1, UTP23, PNO1, EMG1, NOC4, DBP8, NOP58

Gene list: endonucleolytic cleavage to generate mature 5'-end of SSU-rRNA from (SSU-rRNA, 5.8S rRNA, LSU-rRNA) (GO:0000472)
